microRNA set: U2-type prespliceosome assembly
Species: Homo sapiens
Database: miEAA, miRPathDB GO Biological process mature

microRNAs (2):
hsa-miR-103a-3p hsa-miR-615-3p
